GO term: G1 to G0 transition
Species: Drosophila melanogaster
Database: Gene Ontology annotations
Description: A cell cycle arrest process that results in arrest during G1 phase, whereupon the cell enters a specialized resting state known as G0 or quiescence.
Identifier: GO:0070314
Synonyms: establishment of cell quiescence; G1/G0 transition
Parent terms: is a cell cycle process
Aspect: biological process
Evidence codes: IMP mutant phenotype

Genes annotated directly (1):
- pros (prospero): involved in, IMP PMID:25354199
